Organism: Homo sapiens
Source: miEAA, miRTarBase mature

microRNAs (35):
- hsa-miR-106a-5p
- hsa-miR-106b-5p
- hsa-miR-147a
- hsa-miR-17-5p
- hsa-miR-186-5p
- hsa-miR-193b-3p
- hsa-miR-19a-5p
- hsa-miR-19b-1-5p
- hsa-miR-19b-2-5p
- hsa-miR-2052
- hsa-miR-20a-5p
- hsa-miR-20b-5p
- hsa-miR-210-3p
- hsa-miR-2113
- hsa-miR-218-5p
- hsa-miR-223-5p
- hsa-miR-297
- hsa-miR-302a-5p
- hsa-miR-3167
- hsa-miR-342-3p
- hsa-miR-3609
- hsa-miR-4455
- hsa-miR-4796-3p
- hsa-miR-5010-3p
- hsa-miR-511-3p
- hsa-miR-519d-3p
- hsa-miR-526b-3p
- hsa-miR-548ah-5p
- hsa-miR-567
- hsa-miR-590-3p
- hsa-miR-6818-5p
- hsa-miR-6867-5p
- hsa-miR-876-5p
- hsa-miR-877-3p
- hsa-miR-93-5p

microRNA set: CBX1
